steroid 17-alpha-monooxygenase activity
Gallus gallus, Gene Ontology annotations

Catalysis of the reaction: a C21-steroid + O2 + reduced [NADPH--hemoprotein reductase] = a 17alpha-hydroxy-C21-steroid + H+ + H2O + oxidized [NADPH--hemoprotein reductase].

Identifier: GO:0004508
Synonyms: steroid 17-alpha-hydroxylase activity; steroid 17-alpha-hydroxylase-C17-20 lyase activity
Parent terms: is a steroid hydroxylase activity; is a oxidoreductase activity, acting on paired donors, with incorporation or reduction of molecular oxygen, reduced flavin or flavoprotein as one donor, and incorporation of one atom of oxygen
Aspect: molecular function
Evidence codes: IBA biological aspect of ancestor; IEA electronic annotation; ISS sequence or structural similarity

Genes annotated directly (3):
- CYP17A1 (cytochrome P450 family 17 subfamily A member 1): enables, IEA; IBA; ISS
- CYP1A1 (cytochrome P450, family 1, subfamily A, polypeptide 1): enables, IBA
- CYP1A2 (cytochrome P450, family 1, subfamily A, polypeptide 2): enables, IBA
